Set: Increased Prepulse Inhibition MP:0009141
Species: Mus musculus
Database: Enrichr library MGI Mammalian Phenotype Level 4 2024
Set type: genes associated with a phenotype
Resource: http://www.informatics.jax.org/

Genes (66):
Aak1 Ap4e1 Apcdd1 Aph1b Arhgef12 Bex3 Cav3 Cbarp Cd27 Chd8 Clptm1l Cmya5 Comt Cyfip2 D130043K22Rik Dbn1 Disc1 Dnm1l Dnmbp Dyrk1b Erlec1 Fam53a Fbxo30 Fmr1 Fus
Gabbr1 Grid1 Grid2 Grin2b Grm4 Herc3 Hjv Htr1f Iah1 Impa2 Jun KIAA0930 Krt8 Laptm4a Mccc2 Mmp20 Mphosph9 Mpi Ntsr2 Pald1 Parp1 Pole2 Prdm8 Prss33 Ptdss1
Rnf103 Ror1 Scn9a Septin5 Setmar Slc24a3 Sox14 Spns1 Stk36 Tasor2 Tcf4 Tdo2 Tph2 Vdr Yipf5 Zscan10
